Organism: Homo sapiens
Source: ChEA3 tissue library, all tissues
Content: genes co-expressed with the factor in samples of this tissue

Co-expressed genes (300):
RP11-755J8.1, RP11-30B1.1, SPSB2, MST1, RECQL4, FZR1, DNASE1L2, HTR5BP, LMF1, MSLNL, RABL6, RNF225, RTEL1-TNFRSF6B, CTB-60B18.10, P2RY11, WFIKKN1, TIGD5, TAS1R3, ACP4, MAP3K12, ZNF446, KRT8P29, ZFP62, ZNF276, MC1R,
CSNK1D, GGCX, JMJD8, DUSP9, FSCN2, ETHE1, MCCD1, TRIM41, OR6L2P, MFSD12, PEX39, C20orf204, TMEM184A, B3GALT4, AC008810.1, AL135745.1, CIMAP1A, SLC35B2, ST3GAL2, SERPINF2, ASGR1, MCRIP2, SLFNL1, LENEP, SOCS4,
LRRC24, C8orf33, DMPK, CSPG4P11, TMEM120B, GPR179, EME2, CTU2, FOXD4L4, MLXIPL, RAB11FIP3, PHKA2, BRICD5, KLB, KAZALD1, AHSG, DERA, E4F1, AC004980.7, CTD-2521M24.13, SNAPC4, SEMA4G, ZNF79, AC066615.1, BEST1,
MST1P2, WNK4, PRODH2, MRNIP, ARHGDIA, NEU4, BP-2171C21.2, ABCC6, RCE1, RP11-69H7.2, SLC26A1, DUS1L, CFAP68, SLC25A10, SLC34A3, EIF1P4, PROC, NTN3, CICP16, AGFG2, RNF224, ASGR2, CIROZ, RP11-529J17.3, AJM1,
ARFRP1, DNAAF8, TSPEAR, SLC27A1, APOM, GPAA1, EPYC, SEC16B, HSD17B1P1, TMC5, ZNF324, CGB7, NOL4, C2, ASPSCR1, CFAP410, GSTT1, COX20, RXFP4, ZNF629, PAQR4, FGFR4, GLTPD2, F2, C8orf82,
COL27A1, AC068134.10, SLC22A20P, RHOF, LCAT, HNF1A, SARDH, SLC13A5, MSH4, GGA3, AGT, ANXA13, RAB26, LENG9, FREY1, ARFGAP2, ACKR2, SERPIND1, APOH, PUS1, CSPG4P10, RP11-123K3.4, SP5, HSD3B7, HNF4A,
HEXIM1, CDT1, NQO2, GFER, GLIS2, CIMAP1B, APOC2, FTCD, AC145212.2, IL17RE, ZNF646, IFFO1, RP11-551L14.7, MPI, ZBTB45P1, WDR13, SLC35F4, ANG, MED16, GLI4, ITIH2, HAGHL, P2RX2, SLC38A3, PTGER1,
TKFC, GLMP, LRFN4, FOXO6, CARD14, PCBP2P1, HCG22, AMBP, CCDC183, PCYT2, HCFC1R1, SLC22A10, EMG1, RP11-403P17.5, RP11-903H12.5, ANTKMT, WDR59, NPC1L1, CYP2W1, ATXN3L, NR0B2, ACY1, SLCO5A1, MLST8, RGL3,
SGSH, PLCXD1, PLOD3, RP11-848G14.2, SLC17A9, SURF1, F11, CUL7, RAB1B, HDDC3, TF, RP11-106M3.2, TMPRSS9, SOAT2, RAB17, RABEP2, POLDIP2, F7, NAXE, CACNA1F, ITIH3, EXPH5, MAMDC4, DHRS2, SLC68A1,
SLC46A1, AC006014.8, BAX, ENPP7, MROH2A, SLC39A4, WDR90, AC131097.4, SPATA25, MOGS, FOXD4L3, ARSB, MROH1, SMLR1, TSSK5P, HYAL1, CCDC24, NOTUM, SLC33A2, SLC38A10, ATP5PFP1, EPOP, SPIRE2, PHLDB3, RAMACL,
RTEL1, SERPINA1, PRSS53, DBP, RNASE4, TLCD1, AC005077.14, WBP1LP2, AC027682.1, RBM19, APOB, OAF, CALHM2, AGMAT, TIPE3, THPO, ZNHIT2, ITGA10, ATRAID, RPS23P6, RRP7A, SLC22A31, DNAH17, P4HA3, PARP3,
TSNAXIP1, TMED1, BPIFB2, IGFBP1, POLR1A, SLC39A14, NUP155, PRR25, LCN12, NUDT22, SIGLEC11, RPA4, DDX19A, SETD1A, GJB1, PDPK2P, ZSWIM4, DQX1, CLEC4G, PLEKHG6, APOA2, CTC-281F24.5, TMEM198, SPATA2L, ICOSLG

Transcription factor: LBX2 (ladybird homeobox 2)
